Organism: Homo sapiens
Source: GTRD 20.06 (part 2 of 6)
Method: at least one ChIP-seq meta-cluster of the factor in the promoter, -1000 to +100 bp from the transcription start site

Bound genes, continued:
ARHGAP24, RYK, RPUSD4, AL137802.2, NDUFB7, LINC01778, GCSAM, AP001893.3, LOC101928093, PANK3, ACAD9, ENSG00000272888, FAR1, SNU13, MARCHF7, PDK3, ZNF358, TTC8, KDM6A, TRABD-AS1, DGUOK, ENSG00000272693, ENSG00000254762, RIDA, HMGXB3,
GYPB, ENSG00000232212, IRS2, PBRM1, HILPDA, DNAAF5, RNU1-134P, TRAPPC11, TROAP, PSRC1, RPS14, ABHD18, C11orf98, FAM230C, ZNF227, ROCK2, TMEM219, WWC1, ENSG00000279273, ZNF547, NSMCE1-DT, PEX19, IRAK1, RNF145, HACL1,
LINC01565, PLAAT3, ATP8B3, LINC02209, MED21, NDUFAF5, ENSG00000277782, IDUA, PRICKLE2-AS3, UNC13B, UBA6, DLX4, OVCA2, ZC3H3, AC051649.1, APBA2, SMARCE1, ADSS1, IRF7, RDM1, ATP5IF1, C1orf74, MKLN1-AS, ZNF460-AS1, RASIP1,
ENSG00000259784, AC013451.2, TBC1D2B, TVP23A, MTCP1, SMDT1, NLRP3, ENSG00000226912, RTN4RL2, RUSC2, LEPROTL1, SYTL1, AC121761.2, STON2, HMX3, AP1S1, TDG, CFAP20DC, LCA5, POLR1B, RCC2-AS1, APP-DT, SOX17, WDR25, TMEM126B,
PRDM10, ATE1, DNAJC4, ENSG00000280104, ERLN, EHD1, AP001178.3, FBXO7, MKRN1, ENSG00000196951, OSGIN1, UBQLN1-AS1, DLGAP1, TRIP4, PTCD3, GPC1-AS1, ZNF579, OXTR, CYP39A1, THAP4, SH3PXD2B, BLTP3B-DT, MRTFA, MID1, LILRB1,
PYCR2, SRP54, ENSG00000244619, KAT6B, ASPSCR1, KLHL22, NDRG4, CERS4, AC092069.1, ENSG00000267598, DUT, TRAJ50, RPPH1, HERC3, LOC124900430, RPL26, CCDC9, SUMO1, ZNF148, AIMP2, RN7SL198P, C15orf61, CHKB-CPT1B, EPS15, GLUD1,
ENSG00000278952, CAMKK2, NRDE2, ENSG00000255443, THAP6, ATXN3, KDM8, NDUFB4, MIR542, KCNQ2, AL121829.2, CDC37, SMG7-AS1, LACC1, GLIPR1L1, NDUFV1, AP3S1, AC092944.1, ADD2, AL359878.1, CKMT2-AS1, ZEB1-AS1, AL161938.1, PSD3, RFXANK,
KLF7, NIPSNAP2, AC010336.1, F8, KCNK7, SMAD5, ALKBH7, CFAP46, MRPL41, FBXO11, BOP1, ENSG00000159239, ZNF875, LOC105369728, SETD9, NDUFB1, LOC105376713, AIRIM, ZDHHC1, IFIT3, LMBRD2, GPR146, PPP2R2A, RNA5SP44, PRPF40B,
GLIS3, SEC24B, CYP2E1, ENSG00000278822, AC105105.1, RAB33B-AS1, BRSK2, KCTD17, PHF6, ENSG00000273129, LINC03011, ZBTB22, CHRM1-AS1, Telomerase-vert, GCNT2, WDR45B, PDZD11, ENSG00000205464, ACIN1, COQ10A, BNIP3, NGLY1, NFE2L1, TPI1, ENSG00000273701,
MRE11, TCIM, NALCN, S100A2, DPCD, MAPK14, PRPSAP2, TMEM94, CAV1, EPS8, NCBP3, LOC100505942, FBXL6, RNU5E-6P, AKIP1, ENSG00000231920, TSACC, VAMP7, E2F3, AL109614.1, DVL3, AC005523.1, LRPAP1, AC034206.1, AP001363.2,
HMGB1, AC243965.2, IQCH, UGT2B10, ZSCAN12, MAP4, LHFPL6, THEM4, AC100778.2, FLRT3, AC118553.1, AC055811.3, PDE3A, MSANTD4, ARHGAP11B-DT, ENSG00000239985, ENSG00000260899, RPS18, UBE2F, BAD, AP001107.3, TSLIG3C, AC026785.3, TMEM250, SKI,
PGLS, SEPTIN7P9, PARS2, ENSG00000255921, SPPL2A, EPRS1, TRIM24, NADK, TFRC, HECTD4, RAE1, INPP4B, NOL7, AL033528.2, CCNB1IP1, EXD2, GATA4, MTRF1, AKAP2, PRAG1, HOXC-AS1, TSPAN9, RPL39L, TCAF1, SOX21,
MELTF-AS1, RNASE6, AC005606.1, SGCB, CCL5, SNORA24, SYT11, ACTG1, ENSG00000269026, ARPC4, MIR5696, FOXO4, ENSG00000257379, IL32, OSBP, MAFF, HTD2, HEXIM1, PIH1D2, RAB27A, TOR1AIP1, LOC107984643, SUSD6, PITX1-AS1, ENSG00000280134,
CFL1, RTL10, PREP, AC015802.1, RCE1, WWOX, DIS3L, AP003472.2, ENO1-AS1, FTCDNL1, ALKBH4, C11orf65, RBM33-DT, TEX9, RPL34, RALY, RNF130, ACTR3, PPP2R3C, AC116025.2, TSPYL4, UNKL, TMEM234, VTRNA1-1, DPF1,
NCOR1, SNAP25-AS1, LYAR, AC239799.1, TLR5, BAZ1B, RNASEH2C, ENSG00000259235, MIR320A, NOL11, PCDH10-DT, PAX9, SLC25A32, CLK4, ENSG00000253603, ENSG00000237021, SCAT2, ENSG00000261147, PITPNA, TMC8, IRF4, ZSCAN5A-AS1, MITF, AC246680.1, PARP6,
TNFRSF10D, ENSG00000228624, DLX2, BCKDHA, SNORA70, ENSG00000256825, RN7SL127P, LIMD1, PPP1R35, RPA1, ENSG00000258539, ENSG00000180385, ENSG00000226944, TCTN1, ID3, ELOVL3, RNASEL, ENGASE, CD99L2, ENSG00000280893, MYB, FAM186A, CDC50A, UCK2, SNX9-AS1,
CYP51A1-AS1, ENTPD1-AS1, CTSH, FDX2, WARS2-AS1, GNPTG, GHDC, AC005759.1, CLU, FOXRED2, ZNHIT3, NR1D1, HRK, RNH1, ENSG00000254638, AOC1, WDR90, ZNF311, RNU6-2, CNPY4, AGFG1, GABARAPL2, RARA, SLC12A5, NAV2,
BCL11B, ZNF670, FZD8, METTL5, ETNK1-DT, ACADM, IL6ST-DT, HSD17B1, USP14, SSR3, AL627171.1, HDAC2, FIRRM, ADGRF3, RPL11, TMEM167A, CIT, NRAV, DYM, CANT1, ZFYVE9, RPS13P4, BAZ2A, RNU6-304P, FBXL9P,
COG6, KAT6A, ARHGEF17, PTCH1, SAV1, TKT, GUCY1B2, BUD13-DT, C1QBP, TYW2, ENSG00000259661, SPRED3, ZNF48, ATXN2, GRK6, MTND6P14, ZDHHC18, FKBP14, PTPN11, GPRIN2, TBC1D9B, HAUS7, FAM167A, GTPBP2, KLK8,
ATP5F1B, IGLV6-57, LRATD2, ABHD10, PACC1, PRAF2, MRPS17, NUP35, AC114814.1, ENSG00000249085, IQGAP1, RPS15AP11, LSM4, CNTROB, PRDM2, LCA5L, GTF3C3, IL17RA, RBM39, ENSG00000256377, RBPMS, PSMD9, AL512625.2, GABRB3, SNORD36C,
PGBD1, MRNIP, SAMM50, ENSG00000272145, AC008676.1, TMCO6, LRGUK, TUBGCP5, BCL2L2-PABPN1, ENSG00000268784, NSMF, ENSG00000249650, SLC39A7, PTPRE, ARMH1, AC012467.1, CCDC122, MIR4787, MAP4K3-DT, RNU5A-1, SRRM2-AS1, BRPF3, PSMG3, MIR625, ENSG00000261832,
BFSP1, ADCY5, LINC03107, SP1, EDN3, CD82, METTL16, AL133396.2, SECISBP2L, ZNF263, PIH1D1, ENSG00000248925, PHAF1, SCAP, NUDCD1, PCGF3, SUFU, LINC02453, CIMAP3, FRA10AC1, XDH, MRGBP, MAGED1, TBL1X, TRMT61A,
TACO1, RNU6-530P, SUV39H2, ATG5, ANKRD17, ENSG00000283196, PPID, NBR2, ENSG00000229299, CTPS2, TMEM184B, UCMA, TLCD5, SERPINE2, METTL8, TUBG1, MVP, LIX1L, LOC124900559, C17orf67, POGK, ABCD3, MKRN3, CCDC110, CA9,
KLHL4, RBSN, TRIM58, CPNE8, WARS2, PRKCE, CD151, SKIC8, TNF, AL163953.1, EBNA1BP2, AC073314.1, MTCL2, TTLL11, AC087612.1, LINC01234, AL355001.2, ENSG00000258082, NR1H3, PTOV1-AS1, ENSG00000213025, TSC22D3, TMEM42, CD109, IK,
ALOX12P2, MIR4757, AP001453.1, YWHAH, ENSG00000258633, PALB2, CLDND1-AS1, TUT4, CCT4, ENSG00000259867, ENSG00000261884, PPL, COMMD5, BNIP3L, RALGDS, ITGA3, AKAP17A, DNAJC3-DT, HOMEZ, ABCD1, PDE4D, SEC62, PLA2G4C, PFN1, LINC03014,
GOLGB1, ENSG00000262434, BSN-DT, SLC7A6, SH3BGRL, ARF5, ENSG00000248092, SYDE1, CDC34, CCL3, THAP7, DDX50, GAB2, METTL21A, CD81, MIR6790, ETFA, LOC124901604, JADE2, RALGAPB, ENSG00000228288, FLCN, TAPT1-AS1, DEDD, SRGAP2C,
ENSG00000236200, TMED5, IGDCC4, LINC00184, MPG, URGCP-MRPS24, ENSG00000226200, ORC6, CCDC38, ATP6V1E2, MPHOSPH8, SPX, VWA8, ISOC1, MYO5C, PPP1R14B-AS1, EFNA3, CD53, SRD5A3-AS1, SLC9A5, ENSG00000255292, LRRC24, ARL13B, RPS3A, HSPE1-MOB4,
GNAT2, PCED1A, ATP6V0E2-AS1, CLIC1, CD226, ZNF581, PRPF39-DT, RABL2A, IER3IP1, CHCHD7, ZNF596, ANKRD33B, TAT-AS1, DRC2, CKAP5, ENSG00000235013, MLNR, WWC2-AS2, KIF21A, AC114808.1, EIF2AK3, BST2, ENSG00000215067, TMEM80, CDC73,
AKR1A1, AC064805.1, AL358473.1, EFCAB13, MIR3649, LINC01053, FBXO47, USP51, ENSG00000237753, MTOR, SCLY, TNFAIP1, ENSG00000254670, RING1, LINC03070, SART3, DNLZ, ADAMTS7, WDTC1, CHRNB4, CHP1, MIR130AHG, ETFBKMT, ENSG00000273004, CLASP2,
ST7-AS2, AC103952.1, CHRNG, GARRE1, FCHSD2, UQCC3, IQCB1, NAV2-AS3, ARRB1, ZNF256, CFAP57, ENSG00000282278, MIR5091, LINC00304, CCDC43, ENSG00000237438, DDAH2, ZNF516-AS1, ALDH1A2, LINC00941, MT-TS1, ENSG00000266929, PLEKHM3, GRB14, ENSG00000226659,
NDUFAF4, ARHGAP32, TWF1, MIR1245B, ZHX1, TESC, AKT2, TGOLN2, ZNF354C, ALDH9A1, SEC31A, IBTK, MECP2, CDC20, TBX6, NFXL1, XPOT, TUSC2, UGT1A9, ZNF251, AC092435.1, AC020659.2, CFAP298, ESYT1, OSTC,
SNHG15, LOXL1-AS1, TRIM16, ENSG00000214301, SLC25A44, C12orf43, CCDC85A, TOMM40, ENSG00000227946, TMEM221, ATMIN, EMP1, LOC101927259, IFNAR1, CRYAB, ODAD1, LINC01589, RBM4, IREB2, C16orf86, FAM151B, CKAP2, CYB561D2, TBX18, ADA2,
ZNF764, RBBP9, LINC02642, ZNF488, ENSG00000279430, DNMT1, PKD2L2, CTXN2, STIMATE-MUSTN1, OTUD4, SETD6, UBOX5, WDR13, SERPINA3, NT5C, TCOF1, FBXO44, NOSTRIN, METTL25B, SNORD35B, SYNJ2, LYNX1, ENSG00000265233, GEMIN2, ENSG00000271943,
MYOF, AAMDC, LOC101930028, GIGYF2, RP9P, LASP1, MIR5692B, DOCK10, AL137060.3, ZDHHC8, AC044839.2, MRTFB, COL6A2, TAF7, SNAPIN, SMARCC2, ENSG00000278922, FAM86EP, PPP1CB, NOSIP, FAM217B, ZFAND4, MAPK6-DT, KIZ, TCP11L2,
CFAP144P1, ENSG00000224897, ROCK1, CCDC159, NUP62, FZD7, COXFA4, PYCARD-AS1, WTIP, EPB42, ENSG00000260352, ENSG00000279257, ELAPOR1, SPTBN4, ALDH2, Z97653.1, PFDN4, AC097372.1, PITPNA-AS1, AKAP6, ATOSA, PLOD3, JAG2, DDX39A, RFWD3,
NRG2, CHD6, ZNF746, IL12A-AS1, CEP76, IQGAP2, SLAMF1, APH1B, NUP210, MSMO1, UQCRC1, ENSG00000240180, MRPS27, FAM227B, FEM1C, ADAMTS18, ENSG00000247699, H3C11, MSTO1, RAB33B, TCEANC, LINC02476, THAP10, NIPA1, UXS1,
POLR2M, SENP8, SRSF6, USPL1, LINC02289, CRISPLD2, HBS1L, ZMIZ1-AS1, ENSG00000279140, CALM1, ROBO1, VPS37A, PEPD, THOC7, ZNF224, PPP1CA, AC024575.1, ENSG00000257718, SCAANT1, MXD1, PATL1-DT, PRPF18, ENSG00000233547, SIKE1, EEF1A1,
ZFAND6, UNC93B1, ATOH8, ENSG00000259066, DUSP7, LRIG3, B4GAT1-DT, ENSG00000274430, EYA2-AS1, ZNF761, KIF13B, FBXO30, PBX3, UMAD1, DLG5, FKBP9, AC108488.1, RSAD1, NUF2, AC123768.2, TCF25, CRNKL1, ABLIM2, EMC4, RNU1-38P,
AC074032.1, ENSG00000132204, XRRA1, AC115618.1, C1orf198, ELF4, FAM204A, AC142472.1, ENSG00000272980, GPATCH11, TNFRSF9, HSPA14, PCNX3, DNAAF19, DNAI1, EME1, DEF8, TMEM109-DT, LAPTM4A, FGFRL1, ENSG00000231747, DNAJC11, ANKHD1-DT, CTF1, NELFE,
NOL10, UBE2C, CRLS1, EFHB, SIM2, STIM2-AS1, TXNRD1-AS1, COX7CP3, IKZF5, WASHC2A, SYT1, ZNF431, NME7, ST3GAL4, ZNFX1, SAR1B, UBA5, MSANTD3, ZNF264, AC011466.1, PLXNC1, MIR3137, BMS1, UBE3D, ENSG00000226386,
SGK3, IFT70A, ENO3, TSHZ1, WHSC1L2P, CCT7, ENSG00000188223, RMRP, AC104777.1, RALBP1, AL022724.2, PRKY, SAT2, AKAP3, EXOSC10, OBSCN-AS1, UGCG, ASF1B, DUSP5, LINC02369, NCAPG, BCL2L12, ZNF689, ENSG00000232480, SPATS2L,
NIFK, HHIPL2, KIN, PRRX2-AS1, GCN1, MTCO3P12, RNU6-1106P, CHST12, AC012557.1, TMEM144, MIR762, RAB5B, H1-10, AP001189.5, MIR3189, AC098934.4, MARCHF9, ENSG00000258677, C1orf52, SACK1E, SUN2, ZNF787, VPS35L, RIMS3, LOC285804,
IFI27L2, CDC40, MIR4795, SNHG5, COPG1, NUDCD2, METTL15, ENSG00000217825, ENSG00000119812, MRS2, FXR1, VCP, UPRT, CDADC1, VAMP3, MRRF, ZNF184, MSH4, MAK16, PLIN3, GART, GDI1, MARF1, ENSG00000249141, NKIRAS2,
CERS5, KDM1A, TYK2, SVIL, METRN, SLC9B1, IL6R-AS1, FLVCR2, AL807757.2, IRF3, FKBP8, LINC01607, ELOB, ENSG00000235084, TMEM268, SS18, MGAT1, RAB3IL1, TFAP4, RECK, YME1L1, APLP2, ENSG00000257303, SEC14L4, MAGOH-DT,
RNU4-83P, ENSG00000267395, CABCOCO1, SEC23A, ENSG00000255073, CAMK2G, SRCIN1, RIPOR1, MIR27A, KTN1, TCP1, EPS8L2, EXOC1, ALKBH2, CFP, ACSS2, PEX5, ZNF234, AC119800.1, TJAP1, PRRG1, CALCOCO2, PTPDC1, ENSG00000283201, PIAS1,
MBNL2, TNFSF9, B3GALT6, ZNF8-DT, PAG1, NEK4P2, DHRS4, TREX1, THG1L, ENSG00000170089, LINC01833, MRPL38, PARP12, SLC40A1, MED17, SNORD49A, SESN3, NIPBL, ACP6, AL133551.1, NANOS3, NDUFAF3, ZBTB33, KIAA1671, LINC02506,
ENSG00000277427, GLT8D2, NRIP3-DT, FOXA3, LRRIQ3, NUAK1, PXMP2, SNRPB2, ARHGEF28, EXT1, EZR-AS1, DHX34, ANAPC7, AC127522.1, AIG1, LONP2, PLEKHA7, IMPA2, MKI67, TRPM7, ZNF688, UBXN1, AC008608.2, FAM43A, SLC67A1,
SLC35E2B, MEST, CDR2L, GPHRB, C18orf32, TOE1, NDEL1, AC092119.3, INSIG1-DT, MOSPD3, RPS10-NUDT3, USP39, NEPRO-AS1, FER1L4, TRIP11, SNRPF, ENSG00000238279, RNU6-411P, RBM33, CCT3, AGBL5-AS1, NHSL1, TK1, SUB1, GPR108,
MAFA, TSPAN7, ANKHD1, CREB3, TP53INP1, AGTPBP1, ENSG00000254791, ECI1, SDCBP, TBC1D15, FLOT1, ARHGEF4-AS1, BNC2, ENSG00000273217, KPNB1-DT, JDP2, AL645941.1, BMS1P4-AGAP5, AL590438.1, GALNT2, ENSG00000204860, STAU1, LOC101927702, ATF6, BRIX1,
LCLAT1, KDM4A, SDHAF4, TPST1, SLC35G1, CPSF2, IKZF4, CENPB, LINC02593, AC009509.2, TXN, TMEM220-AS1, FGFR1, PLEKHH3, SNRNP35, CPSF6, SMC3, ENSG00000271576, PKDCC, HDHD3, ARV1, DYNLT1, ENSG00000186448, PATJ, NKAPP1,
PRODHLP, AGR2, ENSG00000235924, NSMCE3, AC135782.3, SLC66A2, PANK1-AS1, ENSG00000275693, ATP5ME, MTBP, GDI2, DMKN, ENSG00000227702, TSLIG1, ZC3HAV1L, ENSG00000279235, RGL2, LINC00605, CHPT1, MIR1538, RGS17, FRMD4B, PRADX, CCNG2, EME2,
SLC2A14, WDR75, BLVRB, TRIT1, EDRF1, RNU6-464P, PRKCA, NUCB2, ENSG00000220804, HCCS, ENSG00000238123, SMIM10L1, AC092941.2, LOC124902453, PEX3, OGFOD3, ZNF585A, LOC105370947, ZNF322, TOR4A, NF2, TRIM21, ATP6V1H, ETS2, RDH11,
PPP2R1A, NLRC5, ENSG00000262831, ITPRIPL2, ALG10B, KCNIP3, SNAI3-AS1, MCTS1, PHF13, ZNF566, KIF1B, LIFR, ENSG00000258457, AC012184.1, NUP88, CLUHP3, CFD, PSD, LIF-AS1, UBN2, TNFRSF10A, AC008655.2, CDKN2D, GOLM1, DQX1,
OSR2, APBB3, ZNF740, AZI2, MRPS18B, AC243571.2, AP001267.2, MRPL12, GTF3C4, CCDC18, DXO, LOC124903852, SECTM1, LINC01029, DAP3, ZFYVE28, GRK3, RNF113A, MIR7-3, ZMYM5, RAB4A-AS1, TIMM17A, TMEM135, ACTN1, CALM2,
LIPA, DALRD3, AC026803.1, NR6A1, FAM86C2P, HMOX1, LOC124904039, RBM6, ARHGEF37, MAGI2, AC010485.1, SPATA21, CEP89, TMEM18, ANKRD36B, ENSG00000278454, GH1, SMYD3, DZIP1, SPTBN1, AL356488.2, DNASE1L2, NOXO1, RPL17P2, AGPAT3,
WWTR1-AS1, CGB7, ATP5F1E, AL049747.1, TIMP2, HPS5, TAB1, GUSBP2, ENSG00000259717, GALNT5, CCDC82, ZC3H12C, ST3GAL1, AP006287.2, ZBTB34, RPL35, CNNM3, PRPF38B, DDX3Y, GTF3C5, GDF2, SLC25A25, RPA2, SAMD4B, LINC02577,
SCAMP1, DPY19L2P2, UBE2O, LINC03015, ZNF497, AL691403.2, NDUFA10, ID1, GALNT13, BMP2K, ITPRIP, GRAMD2A, MFF, C8orf76, PLPP5, ZFAND2A-DT, MAD2L1BP, BEX3, SRGAP3, HSD17B7P2, CDK2, KHDC1-AS1, PIERCE1, PIK3IP1, FZD6,
MIR616, ERGIC1, PTPRH, SNRPD3, KLF15, RNU6-859P, STAM, EXO1, EIF3J, ZBED8L, AC095057.2, RHOT2, PEX16, RXRA, OSBPL9, AFTPH, LEO1, PDXK, PPA2, RPS17, GPT2, VDAC2, URI1, KLF17P2, JCAD,
CYB5R1, ENSG00000204060, AKAP19, ARHGAP44, IVNS1ABP, DZIP1L, ZFAND5, GOLGA5, PTPRC, RNU5E-4P, CTU1, MYL6B, AC010632.1, DGCR2, RPS12, FAM174B, CERK, SSBP4, PPP1R26, SLC38A7, RPS5, ZBTB43, RNVU1-6, HDAC4-AS1, PEX2,
PI16, ZNF106, MBLAC2, MTARC1, AC131235.3, ARPP21-AS1, FAM24B, TMEM231, DYNC2I1, PMS2, RHNO1, ENSG00000275198, ANKS3, ZNF33A, NPLOC4, AC090607.5, AC099508.1, FAM50A, MIR3926-2, EPC2, FKBP3, CCSER2, MRPS26, LOC124906348, LDLRAD3,
RBM15-AS1, ENSG00000240050, TTLL4, LINC01215, RNF157, FUBP1, ADM, CDAN1, HMGCS1, AC007610.2, LMX1B, C1orf50, DDX27, BUD31, SAXO3, GRINA, DNAJB11, PUM3, ATF5, MIR3613, JMJD4, MTG1, E2F4, TTC9C, ZNF112,
COCH, ENSG00000254732, PIGC, SDHAF1, RETREG2, AC092675.1, CGREF1, FOXD1, H4C8, APOC2, NUBP2, RP9, RELL1, LOC105369558, ITGA2, ZNF18, CDC42, ZCCHC24, BLTP3B, PIDD1, AC133485.3, CRYBG2, ANKHD1-EIF4EBP3, NINJ2-AS1, OSMR,
ELK1, ZNF7, AC009387.1, MIR6127, LINC01605, ANKRD49, SNAP29, AC004832.5, FAM174A, OR6R1P, GPATCH8, TP53TG5, ESAM-AS1, KAT5, FNTA, ENSG00000261242, AOX1, ENSG00000245694, SRR, ENSG00000281938, LINC02210-CRHR1, PGC, SLC36A1, MATCAP2, SCO1,
RNU6-7, KLHL26, CHMP4C, ZNF19, MRPL4, PECR, CPS1, USP45, GPBP1L1, NFKBID, COPS8-DT, PACRG-AS1, RAD50, AC100793.2, AAAS, MIR7111, DPY19L1, AC100830.2, UBE2H, ENSG00000280217, PPP1R21, SCRN1, PSMB1, FOXD3-AS1, EMC3,
SCFD1, SRPRB, CIBAR1-DT, GMNN, LINC01572, DARS1-AS1, ENSG00000174840, DCTN4, AF129075.2, LOC402329, MIR150, SEPTIN7-DT, GORAB-AS1, SHPK, IMMP1L, DHX30, NR2C1, AKR1C2, AMER1, ZNF83, FXR2, FOSB, C5orf22, MAP7D2, YWHAQ,
MAP3K13, GPR107, ISL2, ESF1, SERAC1, AP5Z1, RARB, CKS2, MCM8, MRPL2, BICRAL, UBE2Q1, LCMT2, MCRS1, POLR2G, COPB2, ENSG00000261220, FBF1, ATG101, AC105219.2, PPIB, PARD3, APOBEC3F, TEAD4, STK11IP,
SF3B5, GAN, RDH14, THBS3-AS1, ENSG00000255508, RPS4Y1, ENSG00000122043, SFRP4, SLC28A2-AS1, PSMB9, POLH, CFDP1, AC017104.3, RARS1, MPLKIP, ZNF8-ERVK3-1, SNORD46, AL121790.2, TMEM106B, GEN1, AL031123.2, ZNF225, ACY1, IL17D, RNVU1-4,
SPATA1, NDFIP1, TMEM35B, ENSG00000245958, RPS20, PLEKHG4, AC022726.1, RWDD2A, FNDC3A, FCHSD1, SELENOW, ZBTB48, ZNF605, DOP1A, MAP2K4, ENSG00000233937, TOR1A, DCTD, H4C2, AL080276.2, PIK3R3, TM9SF1, HS1BP3, NSDHL, MAGEF1,
NDUFS5, SLC35A2, AGPS-DT, L3MBTL2, ARL15, LEF1-AS1, INIP, ABCG2, ENSG00000260714, RTEL1-TNFRSF6B, LTBP3, CHTOP, ZMIZ2, LDLRAD4, LRRC20, ENSG00000198106, MYL2, AJUBA, SIK3, CLEC17A, MEPCE, SNX11, STOM, PRADC1, ENSG00000257730,
NDUFA3, SLC66A1, CDH11, PDE7B-AS1, TMEM240, AL158801.3, STRN4, ST6GAL1, TAF12, MTHFD1L, MGMT, PUS10, TMEM11-DT, KLHDC3, COL4A2, STYXL1, KIF3B, AC009093.4, C2CD5, TINF2, SLC5A4-AS1, SERF2, ORAI3, BCL7C, LMAN2,
ZNF672, AP001160.3, LINC02104, ZNF575, ENSG00000263648, AC106037.3, ENSG00000267477, OBI1, MED12, ZNF891, AL162497.1, LINC01271, VBP1, STEAP3, VCAM1, GFM1, GCAWKR, KLHL35, UPF2, VAMP8, GGT5, BSDC1, AP5M1, ZNF10, MOCS1,
GOLGA7, METTL18, UNC79, C17orf100, CPSF4, ARHGAP4, PRAME, LIN9, PAPSS1, DCST2, KLF5, SESN2, HEATR5A, ENSG00000260498, MRM3, ORC1, GCA, HERC5, SRD5A1, CCDC88B, ENSG00000223485, GLUD1P3, BTBD9, TMEM229B, SPATA7,
LINC00667, SH2D2A, RAD1, RNA5SP282, AC079174.1, RASSF8, TMEM50B, G6PC3, ARMC8, KANK3, AC074212.1, SLC38A2-AS1, MRPL21, NRSN2, LEF1, ZNF460, MBP, BLTP2, NBR1, HIST1H3B, COA4, GPR78, SPART, PPIE, ZNF557,
LINC00869, PDK1, FAM47E-STBD1, CPA4, LINC00200, MANEA-DT, DDX52, CSNK1G2, ILRUN-AS1, LINC01562, SUPT7L, ABCF2, LINC02153, SLC27A5, EXOSC4, FCRLA, DNAL4, LYPLA1, MIR1915, TANGO6, AMBRA1, ENSG00000273062, GGCTP1, LINC01285, SLC25A23,
NAA15, HYAL3, SUPT16H, MEIOB, PEBP4, ERGIC2, BRD1, TUFM, ARPC5L, FKBP15, ANP32B, CXCR4, DLG1, ELAPOR2, PIGT, UGT2A3, AC007349.1, CDK19, ENSG00000271853, DHCR24, MXD3, CAPRIN2, EFNB3, ALDH1L2, RNY3,
RBM26-AS1, ENSG00000268133, RPRD1B, TRNP1, ZNF778, LEMD3, ENSG00000272969, TAF6L, KLHL9, PLCE1, ECHDC1, SDCCAG8, M6PR, RNF115, ST8SIA4, AC012306.2, KPNA7, ZNF706, PRDM5, ENSG00000230310, C6orf132, ZNF862, WASL, BACE1, MYO15A,
KLRK1, ACSL3, C1orf116, TMEM106A, MIR5197, PLA2G12A, SMG5, HEXB, EEFSEC, HES6, LOC124900322, ELOVL6, PKD1L2, SMARCA1, USP19, BCHE, EPDR1, PCGF3-AS1, FOSL1, RNVU1-7, MORF4L2, MIR4733, ENSG00000251209, ENSG00000279809, NELFCD,
AL138895.1, PTPN9, ZNF331, SMYD3-AS1, TWF2, ERCC3, PA2G4, ENSG00000256128, ENSG00000260874, STAMBP, EXOC4, DSCC1, MIR9-1HG, SEC24B-AS1, KBTBD4, AC026470.2, CEP85, MRPL44, QPCTL, LMNTD2, U8, SLF1, TMEM63B, AC010198.1, BTBD6,
EIF2B1, TMPPE, ATP1A1-AS1, OLFM2, DPP3P2, CA12, ST7L, MAJIN, TNRC6C, CCDC14, SRFBP1, TGFBR3, TXLNG, PDGFA-DT, BAZ1A-AS1, LMO1, AL031186.1, HIC1, PPIG, ERP44, IL4R, ZNF526, RIBC1, TEX30, RWDD3-DT,
ILK, LITAF, HOXC9, BAHCC1, MYO1G, PMS1, CTTN, ZBED1, ENSG00000279901, ENSG00000004866, MIR4801, TRAF3IP2-AS1, TPRXL, MAST4, DHPS, SPTLC2, DYNC1LI2, SLC23A2, ACAP3, SBDSP1, TMEM105, ENSG00000233396, TAPT1, DDX46, LHX6,
OOSP1P1, TIFA, RREB1, FGF14-IT1, SGTA, GDAP2, ALMS1, ATP5MC2, IL12A, MOB1B, TRAPPC1, DPH5, CASP3, ENSG00000268083, FCRLB, SNX3, NACC1, RELT, NAIF1, CDCA2, CAD, MACROD1, LRBA, NUP93, GGT7,
PNPLA6, TRIM35, ENSG00000266824, APOL4, TANC1, EXOSC3, FCGRT, TMEM62, ARL2, ZNF229, AC020910.5, MRPL20, IMPACT, ENSG00000159216, KRTCAP2, SNORD84, CCZ1, P3H2, ZFP69B, NEK8, CIAO2A, RALGAPA1, TTC12, LERFS, RNASEH1-DT,
AC025262.1, PRKDC, G3BP1, EFCAB6, ENSG00000200084, RWDD3, NME2, PGAP6, GCLM, POM121, ENSG00000246889, FOXL2NB, KLHDC2, NSD2, PRKAB2, PPP4R2, FUS, FJX1, DTX3L, RNF157-AS1, LAMA5, ENSG00000242242, HOMER2, KDELR2, CEP55,
PRPF39, RPF1, CYLD, ANAPC5, KDM5A, IL15, ATF7IP2, ZNF214, RBM41, PLAGL2, RTL5, STAG1, MRFAP1L2, PSEN1, NRDC, PTGR2, DNAAF4, GRIN1, NRSN2-AS1, LOC124903031, ENSG00000263096, SMPD2, ATP5MF-PTCD1, PLEKHM1, GALE,
ENSG00000233491, AC134043.2, AC005696.2, AC010504.1, JRK, SLC2A9-AS1, ENSG00000264772, RAB1A, GCC2, SGMS1, AKAP1-DT, MLLT6, SCN4B, SNHG32, PIK3CD, IFT25, UBASH3A, RNU4-1, FAM20C, NKG7, ENSG00000272410, FARP1, LRRC45, DUS2, AL355112.1,
OCRL, ADTRP, ELOA, CLDN1, COPS7B, BUB3, CHRNA7, ORAI1, RNF2, MAP2K7, CCL15, MAD2L1, TIPIN, RABL3, ENSG00000266969, TBX15, ZNF606-AS1, DARS2, DGKQ, SPMIP4, ENSG00000260000, CCL22, PTPN14, SRRD, MARCHF6-DT,
TRAF1, YWHAG, FCMR, RC3H1, PJVK, TAF1D, DCP1B, C2orf42, SNORD58B, RAB30, TMOD2, C16orf95, NOMO2, SYT17, SEPTIN9, ENSG00000273155, AMPD3, LINC01703, MFGE8, KRR1, STAU2, DHX33, AC022916.1, LOC100652758, KSR1,
QTGAL, ENSG00000272617, GNG7, USP6NL, ENSG00000264538, AGBL2, ENSG00000279362, TMPO, RBM24, PAICS, MIR3124, ZNF444, ALG9, CSDE1, LINC02227, LAMB2, NAPB, KCTD9, ADPRHL1, ENSG00000258101, LINC01547, RAB32, LINC03126, MAGT1, SPIN3,
ENSG00000256248, GAS6, MCMDC2, ARHGAP17, AKIRIN2, FOXM1, NFKB1, C3, CABYR, TM4SF1-AS1, RNF135, INO80C, AC005537.1, MAPRE2, MIB2, GCC2-AS1, CCDC61, ENSG00000233529, HAPSTR1, DNTTIP1, SNX21, NAALADL2, ENSG00000266904, ENSG00000258666, ZNF346,
DNAJB5, ATG12, CCNC, ZNF892, RIOK3, GNPDA1, LHX2, ABCC4, H2BC16P, UBA3, DENND11, AL137071.1, OTUB1, MFN2, TBC1D13, TMEM198B, ZC3H12D, MBNL1, ENSG00000141858, FZD9, NUDT21, AC007513.1, UBFD1, PYGB, ABCG1,
AC024270.2, PDCL2, AC135782.2, TIGD2, CHST13, ENSG00000255330, ZDHHC4, LNPEP, MIR6728, TMEM132B, AC104662.2, TIMP1, VTI1A, RUFY2, FGD4, PFAS, LDLR, ABRAXAS1, SATB2-AS1, ZNF619, SRGAP2, PRRG2, MED26, ENSG00000260281, GET4,
TNRC6A, NFYC, AC097639.1, BLM, ENSG00000230695, SNRPC, MSRA, ENSG00000206145, TTC17, COPE, AL133304.2, MED9, FPGT, AL132857.1, ZNF70, TMEM128, GPR19, MICAL1, TRIM13, VPS29, HAUS5-DT, MXD4, HBEGF, AC090115.1, MSH5-SAPCD1,
NUP50-DT, IDH3A, MCM6, SYNE1, MXRA7, SLC35G2, MSLNL, ENSG00000215790, PTGES3, ENSG00000253330, SEC22C, CNN2, CHD3, INTS6, SEC13, METAP2, PKP4, RUVBL2, ENSG00000226864, PWWP2B, B4GALNT1, PEX39, ENSG00000260219, ENSG00000260170, YARS1,
IL19, TYW1, BRD9, POLB, AL023803.3, ENSG00000237590, DISP3, YTHDC1, TESK2, FAM168A, CISD1, AL034428.1, HOXC10, LOC100996437, MXI1, SNRNP48, UST, DDIAS, ZSWIM8-AS1, KMT2D, COLEC11, KRABD5, DIS3L2, SNORA73B, CFB,
SYN2, LINC00540, VTRNA1-2, LOC100128362, ENSG00000249967, C1GALT1C1, CHRAC1, MOK, CARHSP1-DT, ENSG00000235848, DTL, DENR, FBH1, EMSY-DT, LGMN, LARP4, SP6, PAF1, ACVR1, PERP, AC090912.1, IFNGR1, SNORD15B, MIR6737, KLF13,
SSH3, VEZF1, EGLN1, PLBD1, SLC22A4, TUBB3, ENSG00000267740, REEP5, TBC1D2, KICS2, USP21, TCEAL8, SOCS5, IL22RA1, HIKESHI, CACTIN-AS1, ARHGAP29, ENSG00000214900, RABAC1, SNORD42A, TXLNA, CENPH, ENTPD5, UBQLN2, FGGY,
DNALI1, ENSG00000279283, ZNF594-DT, CCNB1, DUSP16, ACAA2, ERC1, ENSG00000267416, NDUFB2, VCL, AC083900.1, RPL15, RUMY1, MIR933, SYTL2, RNU2-37P, TAMM41, GOLGA3, RGS9, WASHC4, C11orf24, SNORD12C, ENSG00000230641, NUDT7, PUS3,
ENSG00000242073, PMEPA1, H4C11, ABHD16A, UNC45A, LOC100506235, ZDHHC16, ST20, TMPOP2, JMJD6, MAN1B1, CRYZL2P, PPM1L, GPHN, COL6A4P1, C1QL4, AK9, CPTP, H2BC4, OSGIN2, ZKSCAN8, RXYLT1, COBLL1, PSMA1, TLE3,
HMCES, RPL7A, HOXD11, IKBKE, NBEAL1, ATXN2L, KIF23, PRICKLE2, DIPK2A, DSE, RORA-AS1, ENSG00000272994, NUPR1, ATP5PF, RN7SKP11, ENSG00000219163, ENSG00000237784, SH3RF2, DHX35, POLR2C, NUAK2, PURPL, AC015912.3, LUC7L, NSMCE2,
TBPL2, ENSG00000279996, TMEM68, GPR39, ATXN1, AC004895.1, SEMA4B, WDFY1, ZNRD2, HMGCR, AL133304.1, LCOR, MRPS21, KCNJ16, NARS2, ZNF512, TFCP2L1, MRPS24, KIF26B, LOC388282, AATBC, ZNF350, ENSG00000231544, RAB29, ENSG00000196826,
ANKRD17-DT, AC087239.1, IGFL4, TCF12, TLL2, ZNF586, ENSG00000250910, NDUFAF1, LINC00261, COL7A1, DENND1B, PLCL2, LRRC37B, MIR4733HG, AC015936.2, MBOAT1, UTS2B, CHAF1B, MTFMT, C2orf69, ENSG00000260669, ACSS1, TMEM205, TLN1, GSPT2,
MSL2, CPSF3, NCOR2, CLIP1, ADAD2, USP47, TENT5D, NECAB3, ZMYM6, ENSG00000214559, ENSG00000246982, ENSG00000270069, ADPGK, ENSG00000225675, ENSG00000256646, SOX21-AS1, NOB1, ATXN7L3B, ETF1, RPL17P41, ATG2A, MASTL, VPS33B-DT, PTPRF, LOC100130801,
MIR153-1, AC087388.1, ATP6V1A, PHF12, LIMS2, RPL7P30, GSTCD, PIP4P2, HACD1, PNCK, LOC124902769, DPM3, HMBS, INTS14, RSBN1, SRSF5, NDUFS1, TAB2, AEBP2, MERTK, AC004825.2, ENSG00000273654, INPPL1, ENSG00000272741, DLGAP4,
MBIP, PDIA4, ENSG00000276302, ZNF420, MIR7155, PSMD6, LAX1, HMBOX1, WDR7, SLC29A1, IWS1, GLOD4, GPR199P, TDRKH-AS1, ZSCAN29, SDHD, KIFC3, AC005828.3, MAGOHB, ENSG00000283590, MRNIP-DT, MIR5695, GPR180, PSMB7, MAP1LC3A,
HSPB8, ENSG00000277460, ARHGEF39, IPO7, TAB3, DOK4, LIG1, STK32B, MGA, RCBTB2, MAU2, RNU1-19P, ADA, ENSG00000265451, ENSG00000206828, DHFR, AC012055.1, RO60, RPL5P24, SMAD4, RITA1, RPL22L1, INF2, AC027031.2, ZDHHC23,
SCAMP4, DMTF1, IFNGR2, ENSG00000187534, LOC124904686, ENSG00000243024, NUDT3, MGC16275, RANBP9, PIR, ACCS, ZNF200, STRADB, MEMO1P4, EXTL3-AS1, BORCS8, ADGRG1, DTD1, CREBZF, NECAP2, MT-TP, RRP1, VPS18, ENSG00000225760, LINC01144,
RPL18, AC135048.3, GDAP1, CNTRL, PDCD5, ENSG00000240429, ZDHHC3, RAPGEF6, AXIN1, PIGZ, DERL2, MCUR1, ENSG00000249898, AC006159.1, ABHD12, AC015819.2, SOX6, GPI, DNAI7, CEP19, CDK7, C9orf43, Y_RNA, ACVR2B-AS1, ATF2,
HDHD5, FGFR1OP2, RSPO3, MIR574, SZRD1, HNRNPL, TSC2, CNST, ZSWIM3, PPTC7, AC114956.1, LINC02363, AL161937.1, ADHFE1, LRRC47, IPO9, ENSG00000275395, DTNBP1, WRAP73, NCLN, FAM199X, ENSG00000259375, FRAT1, KIF20B, MIR3153,
CHUK, SNRPB, ATG16L2, CLBA1, ARPC5, COA1, TOPBP1, ENSG00000100101, NHEJ1, ABHD11, PI3, IRF2BPL, RRP8, SRCAP, SNORD61, ERBIN, EWSAT1, TECR, CIDEB, ZNF271P, GPR3, CYREN, ULK2, SERHL2, ZNF805,
ZNF687-AS1, AP005329.3, GOLGA8M, BCLAF1, KCNC3, SLC1A4, H2AC25, ITSN2, HTATIP2, ARMC1, PRKAA1, RNPEP, CHEK1, SEC16A, SLC67A2, GGA2, SMG1P3, PRPF38A, MIR4519, PPP1R13B, ZNF260, RNU6-542P, ENSG00000261575, PSTPIP1, LMAN1,
PGLS-DT, THBS3, LRRC46, NEMF, AC008686.1, SLC25A42, ZBTB40, IGLV3-19, RN7SL279P, TEF, AL391834.1, OR51B5, ENSG00000229357, CYP1B1-AS1, SKP2, ENSG00000279368, EPHB4, ENSG00000257252, PCYT2, KRT5, RAB28, CIRBP, TIGD3, ENSG00000234663, VRK3

Factor: BCL3 (BCL3 transcription coactivator)
